Transcription factor: ZNF346 (zinc finger protein 346)
Species: Homo sapiens
Database: ChEA3 tissue library, circulatory
Content: genes co-expressed with the factor in samples of this tissue

Co-expressed genes (300):
MAP3K3 TAOK2 EHMT1 SIPA1 CDAN1 SH3TC1 FAM43A MVB12B JUP SLC45A3 MAP3K11 PLCG1 MMRN2 DCHS1 SEMA6C HIP1R ARVCF EPHB4 THEM6 TDRD10 NINL SLC12A9 SCARF1 BCR ZNF74
DAB2IP TECPR1 FRAT1 FGD5 NUMA1 RASIP1 PRRG2 MED12 TLE2 ZNF496 MPST DEAF1 NISCH GFOD2 RGS12 ACVRL1 CEP68 SEMA6B TIE1 BCAR1 SLC25A29 ARAP3 BRF1 SHC2 KANK3
NOD1 TAMALIN TNFRSF10C HOXA6 DIPK1B PLD2 OPRL1 DGKZ TRAF7 ICAM2 PPM1F PLXND1 TRAPPC9 STAB1 CLEC14A FAM53B CUL9 SUOX EPHB2 ZNF76 AC009336.19 EXD3 NRARP SHROOM2 ZBED1
ZBTB46 DIPK2B HOXD3 PACS2 MAP4K2 VWF LYL1 CAND2 CDH5 C1orf226 CARD10 MARCHF8 ARHGAP31 RALGDS AP2A2 MAML3 SH2D3C HID1 WWC3 TSPAN15 MAPK12 THSD1 CCM2L MLLT6 GPR162
CDH24 ADCY4 SMARCC2 OSBP2 TACSTD2 NBEAL2 DELE1 TIPE1 FBXL19 SETDB1 PRKAR1B CLDN5 GIMAP1 CASKIN2 RAB15 SGSM2 RHOB DNM2 DOCK6 ADAM15 RGL2 PGS1 DRC7 ETNK2 HSPG2
PPP1R16B GRAP ZNF282 TMEM25 ARHGEF37 KIF26A TSC2 MDFI GBGT1 HYAL2 NOA1 FAM171A2 MAN2C1 BMF NYNRIN MED24 WSCD1 C1QTNF5 VILL PDE2A PNPLA6 ZNF521 TRIM47 ARRB1 ZNF608
NXN HCRTR1 SMIM10L2A HS1BP3 STK25 PIK3C2B MFNG HDAC7 ARHGAP27 KAT8 DYSF SEMA3F TUBGCP6 NOS1AP SPNS2 EML3 INKA1 CABLES1 FLT4 TMEM94 FIGNL2 FES ZMYM3 RGS3 PKD1L1
SHE AGAP3 PPP1R13B TM7SF2 FRAT2 TBCD RHPN1 NAT8B TRIM65 FAAP100 GDPD5 EFNA4 CRACR2B FCSK PROCR ESAM CACFD1 NOS3 MARCHF2 CYTH2 ZSCAN16 UBTD1 AMBRA1 AC255361.1 CPSF1
FHOD1 PLEKHG4 ABI3 TLE1 CDK9 CCNJL THRA PRRC2B RP11-162P23.2 MINDY1 SHROOM4 POLL LIMD2 GNAI2 PPP1R26 CLEC16A HIP1 ZFYVE1 B3GNT8 TBC1D16 VPS51 ARHGEF15 JRK INPP5K TEAD2
GIMAP6 EGLN2 ZNF775 TSPAN9 TPST2 ZNF205 C1orf115 FAM124B USHBP1 PLEKHG5 COL18A1 PIAS4 CTC1 PRKCH TXNRD2 TSPYL3 ZFYVE19 BOK PRR29 C14orf93 EBF4 ZSWIM8 CPT1A NOTCH1 RAB11FIP3
TOP3B SDCBP2 GIMAP8 MTA1 PKN3 PRDM11 PREX1 ERG PDGFB PWWP2B ATXN7L3 FOXO4 PCDH1 NPLOC4 GGA3 LRP5 RAPGEF1 RABEP2 ST6GAL1 FAM78A ORAI2 C20orf204 HOXB7 CAVIN2 KIF13B
BMP6 CLSTN3 EHD4 RPUSD4 ZNF792 GSDMD BORCS6 REPIN1 ZNF771 NDRG4 STK11 DGLUCY TBC1D22A TINAGL1 GIGYF1 DTNB ZNF358 CHADL TCN2 CRAMP1 ZNF524 RBM15B MVB12A HOXB4 ZNF366
